# pleomorphic xanthoastrocytoma

Organism: Xenopus tropicalis
Source: Alliance of Genome Resources disease annotations
Evidence codes: IEA electronic annotation

A low grade glioma that is characterized by pleomorphic and lipidized cells expressing GFAP often surrounded by a reticulin network and eosinophilic granular bodies.

Associated genes (3):
- braf (B-Raf proto-oncogene, serine/threonine kinase): implicated via orthology, IEA based on BRAF (Hsa)
- pole (polymerase (DNA directed), epsilon, catalytic subunit): implicated via orthology, IEA based on POL2 (Sce)
- tsc1 (TSC complex subunit 1): marker via orthology, IEA based on TSC1 (Hsa)

Identifier: DOID:4852
Synonyms: Pleomorphic Xantho-astrocytoma; PXA
Parent terms: is a low grade glioma
